Organism: Homo sapiens
Source: miEAA, GO Annotations indirect mature

microRNAs (32):
hsa-miR-1224-3p, hsa-miR-1306-5p, hsa-miR-146a-3p, hsa-miR-203b-3p, hsa-miR-204-5p, hsa-miR-211-5p, hsa-miR-218-5p, hsa-miR-2276-5p, hsa-miR-3620-3p, hsa-miR-3691-3p, hsa-miR-4287, hsa-miR-4469, hsa-miR-4539, hsa-miR-4685-3p, hsa-miR-4767, hsa-miR-5193, hsa-miR-5196-3p, hsa-miR-587, hsa-miR-6072, hsa-miR-642a-5p, hsa-miR-6747-3p, hsa-miR-6749-3p, hsa-miR-6752-3p, hsa-miR-6778-3p, hsa-miR-6791-3p,
hsa-miR-6829-3p, hsa-miR-6832-3p, hsa-miR-6836-3p, hsa-miR-6870-3p, hsa-miR-6891-3p, hsa-miR-6892-3p, hsa-miR-8485

microRNA set: biotin-[propionyl-CoA-carboxylase (ATP-hydrolyzing)] ligase activity (GO:0004080)
